Gene set: TG(22:0/18:3(9Z,12Z,15Z)/22:5(4Z,7Z,10Z,13Z,16Z))
Species: Homo sapiens
Database: Harmonizome dataset HMDB Metabolites of Enzymes
Link: http://www.hmdb.ca/metabolites/HMDB46848
Set type: metabolite
Association: protein-metabolite associations by manual literature curation
Measurement: association by literature curation

Genes (34):
APOA1, APOA4, APOA5, APOB, APOC3, APOE, CD36, CEL, CES1, CETP, CPT1A, CPT1B, CPT2, DGAT1, DGAT2, LIPA, LIPC, LIPE, LIPF, LIPG, LPL, MGLL, MOGAT1, MOGAT2, MOGAT3,
MTTP, P4HB, PLB1, PNLIP, PNLIPRP1, PNLIPRP2, PNPLA3, PNPLA4, SLC27A1
